Organism: Sus scrofa
Source: Gene Ontology annotations
Aspect: biological process
Evidence codes: IEA electronic annotation

Genes annotated directly (2):
- SMAD2 (SMAD family member 2): involved in, IEA
- SMAD6 (SMAD family member 6): involved in, IEA

GO term: zygotic specification of dorsal/ventral axis
The specification of the dorsal/ventral axis of the embryo, through the products of genes expressed in the zygote.
Identifier: GO:0007352
Parent terms: is a embryonic axis specification; is a dorsal/ventral axis specification
